Chromosome 3
Arabidopsis thaliana, miEAA, miRBase Chromosomes precursor

microRNAs (50):
ath-MIR157c, ath-MIR158a, ath-MIR166b, ath-MIR167a, ath-MIR167b, ath-MIR167c, ath-MIR169a, ath-MIR169f, ath-MIR169i, ath-MIR169j, ath-MIR169k, ath-MIR169l, ath-MIR169m, ath-MIR169n, ath-MIR171a, ath-MIR172c, ath-MIR172d, ath-MIR173, ath-MIR1888b, ath-MIR2111a, ath-MIR2933b, ath-MIR2934, ath-MIR3440b, ath-MIR393b, ath-MIR418,
ath-MIR5023, ath-MIR5633, ath-MIR5638a, ath-MIR5642a, ath-MIR5645a, ath-MIR5645c, ath-MIR5651, ath-MIR5997, ath-MIR771, ath-MIR782, ath-MIR8165, ath-MIR8167b, ath-MIR8167c, ath-MIR8169, ath-MIR8174, ath-MIR8182, ath-MIR8183, ath-MIR823, ath-MIR827, ath-MIR843, ath-MIR849, ath-MIR851, ath-MIR853, ath-MIR861, ath-MIR868
